# PMC2430594__F1

Organism: Homo sapiens
Source: Harmonizome dataset PFOCR Pathway Figure Associations 2023
Set type: pathway

Cartoon of two of the most promising DNA repair pathways for cancer therapeutics (Pathway Figure Optical Character Recognition, )

Genes (7):
- AGT (angiotensinogen)
- ATM (ATM serine/threonine kinase)
- ATR (ATR checkpoint kinase)
- MPG (N-methylpurine DNA glycosylase)
- PCNA (proliferating cell nuclear antigen)
- POLE (DNA polymerase epsilon, catalytic subunit)
- XRCC1 (X-ray repair cross complementing 1)

Study: PMC2430594
Link: https://pfocr.wikipathways.org/figures/PMC2430594__F1.html
